GO term: UDP-galactose transmembrane import into Golgi lumen
Species: Schizosaccharomyces pombe
Database: Gene Ontology annotations
Description: The directed movement of UDP-galactose into the Golgi lumen across the Golgi membrane.
Identifier: GO:0097624
Parent terms: is a UDP-galactose transmembrane transport
Aspect: biological process
Evidence codes: EXP inferred from experiment; IBA biological aspect of ancestor; IMP mutant phenotype; ISS sequence or structural similarity

Genes annotated directly (2):
- gms1 (Golgi UDP-galactose transmembrane transporter Gms1): involved in, IMP PMID:11378902; EXP PMID:27587357; IBA
- gms2 (NST UDP-galactose transporter): involved in, ISS
